GO term: positive regulation of corticosterone secretion
Species: Rattus norvegicus
Database: Gene Ontology annotations
Description: Any process that activates or increases the frequency, rate or extent of corticosterone secretion.
Identifier: GO:2000854
Parent terms: is a positive regulation of glucocorticoid secretion; is a regulation of corticosterone secretion
Regulates: positively regulates corticosterone secretion
Aspect: biological process
Evidence codes: IDA direct assay; IMP mutant phenotype; ISO sequence orthology

Genes annotated directly (3):
- Crh (corticotropin releasing hormone): involved in, IDA PMID:12606499; IMP PMID:20663987
- Ecrg4 (ECRG4 augurin precursor): involved in, ISO
- Tac1 (tachykinin, precursor 1): involved in, IDA PMID:8391371
